GO term: molybdopterin molybdotransferase activity
Species: Xenopus tropicalis
Database: Gene Ontology annotations
Description: Catalysis of the reaction adenylyl-molybdopterin + molybdate = molybdenum cofactor + AMP.
Identifier: GO:0061599
Parent terms: is a transferase activity
Aspect: molecular function
Evidence codes: IBA biological aspect of ancestor; IEA electronic annotation

Genes annotated directly (1):
- gphn (gephyrin): enables, IEA; IBA
